# Joubert syndrome 6

Organism: Xenopus laevis
Source: Alliance of Genome Resources disease annotations
Evidence codes: IEA electronic annotation

A Joubert syndrome that has material basis in homozygous or compound heterozygous mutation in the TMEM67 gene on chromosome 8q22.

Associated genes (1):
- tmem67.S (transmembrane protein 67 S homeolog): implicated via orthology, IEA based on TMEM67 (Hsa)

Identifier: DOID:0111001
Synonyms: JBTS6
Parent terms: is a Joubert syndrome; is a ocular motility disease; is a kidney disease
